Organism: Gallus gallus
Source: Gene Ontology annotations
Aspect: cellular component
Evidence codes: IBA biological aspect of ancestor; IEA electronic annotation

Genes annotated directly (1):
- ZNF207 (zinc finger protein 207): is active in, IBA | located in, IEA

GO term: spindle matrix
A proteinaceous, nuclear-derived structure that embeds the microtubule spindle apparatus from pole to pole in a microtubule-independent manner during mitosis.
Identifier: GO:1990047
Parent terms: is a cellular anatomical structure; part of cytoskeleton
